Organism: Candida tropicalis MYA-3404
Source: Gene Ontology annotations
Aspect: biological process
Evidence codes: IEA electronic annotation

Genes annotated directly (1):
- CTRG_05324 (protoheme IX farnesyltransferase): acts upstream of or within, IEA

GO term: heme O biosynthetic process
The chemical reactions and pathways resulting in the formation of heme O, a derivative of heme containing a 17-carbon hydroxyethylfarnesyl side chain at position 8 of the tetrapyrrole macrocycle.
Identifier: GO:0048034
Synonyms: haem O biosynthesis; haem O biosynthetic process; heme O anabolism; heme O biosynthesis; heme O formation; heme O synthesis
Parent terms: is a heme biosynthetic process
